Disease: retinal arterial tortuosity
Species: Rattus norvegicus
Database: Alliance of Genome Resources disease annotations
Description: An artery disease characterized by pronounced tortuosity of second- and third-order retinal arteries with normal first-order arteries and venous system that has material basis in heterozygous mutation in the COL4A1 gene on chromosome 13q34.
Identifier: DOID:0111547
Synonyms: RATOR; retinal arteriolar tortuosity; RETINAL HEMORRHAGE WITH VASCULAR TORTUOSITY; tortuosity of retinal arteries
Parent terms: is a autosomal dominant disease; is a artery disease; is a retinal disease; is a Retinal Hemorrhage; is a Vascular Malformations
Evidence codes: IEA electronic annotation

Associated genes (1):
- Col4a1 (collagen type IV alpha 1 chain): implicated via orthology, IEA based on COL4A1 (Hsa)
